Goblet cell, Undefined
Mus musculus, CellMarker 2.0

Cell Ontology: CL:0000160
Papers: CellTag Indexing: genetic barcode-based sample multiplexing for single-cell genomics. Genome biology 2019 (PMID 31072405)
Tissue: Undefined
Condition: normal

Marker genes (3):
- Clca1 (chloride channel accessory 1): experiment (PMID 31072405)
- Fcgbp (Fc fragment of IgG binding protein): experiment (PMID 31072405)
- Muc2 (mucin 2): experiment (PMID 31072405)
